Organism: Homo sapiens
Source: miEAA, miRPathDB GO Biological process mature

microRNAs (2):
- hsa-miR-143-3p
- hsa-miR-34a-5p

microRNA set: lamellipodium morphogenesis
